Retrosplenial area, ventral part, layer 2/3
Mus musculus, Enrichr library Allen Brain Atlas

Set type: genes expressed above or below the brain average in a brain structure
Resource: http://www.brain-map.org/

Up-regulated or higher (301):
Abcb4, Abcc9, Acrv1, Adamts3, Adgrf4, Adh4, Agmo, Agrp, Aknad1, Alas2, Aldh7a1, Alkbh7, Alox12b, Ambn, Angpt4, Ankrd29, Anxa1, Aqp2, Arap1, Arhgap29, Arrdc5, Asb1, Ascl2, Atad2, Atf7,
Atoh8, Bcl11a, Birc3, Btc, Btg4, Btn2a2, C10ORF128, C10ORF82, C11ORF65, C11ORF88, C12ORF29, C14ORF93, C17ORF53, C17ORF75, C3ar1, C4ORF36, C6ORF118, Cacna2d4, Casq1, Cbfa2t3, Ccdc158, Ccdc18, Ccl17, Ccr2, Cd3g,
Cdh1, Cdk15, Cdkl4, Cenpk, CHST6, Cib3, Cldn2, Clec5a, Cltrn, Cnga1, Col4a5, Col6a6, Colec10, Cox18, Cpne3, Crls1, Ctla4, Ctrl, Cutc, Cxcl14, Cxcl2, CXORF65, CYP2C8, Dcstamp, Ddb2,
Ddo, Dkkl1, Dmrtb1, Dok2, Dpy19l2, Dtymk, Ednra, Eif5b, Epor, Erg, Erp27, Fam3b, Fancc, Fanci, Farp1, Fermt2, Fgf23, Fmn1, Fshr, Fyb2, Fzd10, Gab2, Gc, Gbp2, Gdpd3,
Gdpd4, Gins2, Gjb3, Gp1bb, Gpat3, Gpr33, Grik4, Gtf3a, Gucy2f, Gzma, GZMH, H2ac15, Hemgn, Hnf1a, Hpdl, Hs6st3, Hscb, Hsd11b1, Igsf1, Il1b, Il20ra, Il7, Immp2l, Inhbe, Ino80d,
Irgc, Itga1, Itga5, Jag1, Kbtbd12, Kcne3, Kcng2, KIAA0391, Sco1, Klhl32, Klrd1, Kremen2, Krtap15-1, Lamc2, Lamp3, Lcn6, Lefty2, Lims2, Lman1l, LOC100129924, LOC101928761, LOC102723903, Lrrk1, Mafk, Mall,
Marchf9, Mei4, Meox2, Mex3c, Minpp1, Mmgt1, Mmp14, Ms4a8a, Msx1, Mtus2, Myl2, Mylk, Myo1e, Myo1h, Naf1, Nat8, Nccrp1, Nemp1, Neurl2, Neurog1, Nfix, Nmu, Npc1l1, Npm3, Npnt,
Nr1i3, Nrg3, Nrm, Nsl1, Nt5e, Ntsr2, Nudt17, Ooep, Oplah, Opn1mw, Or10c1, Or11h6, Or1d2, Or2ag1, Or4n5, Or52b2, Or52h1, Or6n1, OR7C1, Osbpl1a, Osmr, Otc, Pask, Pcdh9, Pcdha1,
Pcdha2, Pcdha6, Pde6c, Pebp4, Pgap1, Phf7, Pi4k2b, Pigc, Pigl, Pjvk, Pkd2l2, Plac8l1, Plekhh2, Pm20d2, Pnpla1, Pold4, Ppig, Ppp1r27, Ppp1r3a, Ppwd1, Prap1, Ptpn14, Ptprh, Pygm, Pyroxd2,
Rab33a, Rdm1, Rfx6, Rgs13, Rhcg, Rhoc, Rs1, Cd36, Scgb1a1, Scnn1a, Septin1, Serpina7, Serpinb12, Serpinb2, Serpinf2, Serpini2, Setdb2, Sim1, Slc10a1, Slc11a1, Slc13a3, Slc34a2, Slc41a2, Slc6a19, Smarca4,
Snai3, Sox14, Spaca7, Spag6, Spo11, Sult6b1, Tbc1d2b, Tcp11x2, Tekt5, Tes, Tex11, Thada, Tinag, Tktl2, Tlr1, Tmem39a, Tmem44, Tmtc4, Tnfrsf11a, Tox, Traf3ip2, Trem1, Trip6, Trp53i13, Trpm6,
Ttll10, Vsig10l, Wbp2nl, Wdfy4, Wdr25, Wnt10a, Zbtb7b, Zcchc24, Zdhhc1, Zfp341, Zfp467, Zfp551, Zfp593, Zfp64, Zfp647, Zfp74, Zfpm2, Zfyve26, Zic5, ZNF175, ZNF616, ZNF91, Znrf4, Zpbp, Zscan30,
Zyg11a

Down-regulated or lower (300):
Crb2, Tfb1m, Crot, Pctp, Rcbtb2, Ccdc85a, Gmip, Peg10, Usp48, Gtf2ird1, Spag1, Cbx5, Epha8, Ctnnbip1, Mrpl39, Prmt1, Gpc3, Vps37b, KIAA0895, Apom, Lgals8, Htr1b, C19ORF47, Rpl35a, Metap1d,
Bambi, Zfp598, Arid1a, Rsrc1, Magel2, Galnt11, Rfk, Rrp36, Hsd17b13, Rps19, Aktip, Sf3a1, Vat1, Akap8, Cep170, Phkb, Sparc, Dhcr7, Prkcsh, Pak3, Tmem9, Cntfr, Col2a1, Cdc34, Nab1,
Prmt2, Slc45a3, C20ORF27, Th, Tbc1d4, Limk2, Srbd1, Capn7, Amy2b, Lrriq1, Fbxo10, Rpp40, Ecel1, Bag2, Nek4, Nat10, Wdr18, Adgrg2, Sdf2, Pnpla6, Arhgap36, Syt4, C11ORF53, Csdc2, Zap70,
Cygb, Col11a1, Negr1, Ptgr2, Trappc2l, Mrps12, Gfi1b, Camk2d, Zfand5, Arhgap22, Frmd4a, Cyp51, Foxd3, Fam120b, Sec16b, Kifc1, Rnpc3, Tmie, C17ORF70, Rftn1, Bcl7c, Lig1, Smurf1, Slc9a6, Trh,
Ccrl2, Zmat5, Alg2, Csk, Ublcp1, Abraxas2, Kcnk13, Islr2, Poc5, Zfp202, Tppp3, Arhgdia, Gng11, Gpr85, Fhl1, Zcchc12, Lrrn4cl, Cnnm3, Bbox1, Mesd, Pdcd11, Bcap31, Fam199x, Nxph4, Morf4l1,
Tead2, Slc44a2, Cd8b1, Dll1, Oaz2, Acsf3, S100pbp, C2ORF68, Slc6a11, Tulp4, Tmem91, Pcsk1n, B3gnt8, UGT1A3, Gphn, Pdcl, Thra, Calb2, Nrsn2, LGALS9B, Asl, Nsun5, Ascc2, Alkbh6, Ptdss2,
Fnbp1, Tmem186, Kin, Ache, C1ql4, Trim25, Rps13, Arhgap24, Ephb1, Slc41a3, Enah, C18ORF21, Tyms, Acads, Dbi, Rps12, Gabrq, Ece2, Ndufb10, P4ha2, Ampd2, Slc38a10, Rin2, Hpcal1, Pdgfa,
Dnajb4, Ap1m1, Caskin2, Sos2, Erh, Ndufv3, Vcp, Cmtm3, Khk, Fam162a, Scg5, Nherf2, Ipo4, Arl10, Id4, Ercc4, Ncam1, Fbxl4, Lpin1, Rgs10, Rpn2, Tnfrsf12a, Dpf2, Map2k3, Lime1,
Chrnb2, Nsfl1c, Tmem120b, Nmur1, Pbx3, Thoc3, Gtf2h2, Wdr7, Wdr6, Snrnp27, FAM127C, Ldhd, Snx20, Gabrg1, Utp6, ZNF773, Wnt4, Epn3, Rps6kl1, Smarcd3, Samhd1, Ppcs, Osgin1, Cdh22, Ing4,
Cdo1, Lcmt1, Ret, Ccna2, Tmem163, Mgarp, Stc1, Sfrp2, Scg2, Bfar, C3ORF38, Zyx, Caskin1, C14ORF37, Klhl5, Entpd6, Rec8, Haus8, Slc12a7, Radil, Greb1, Myh14, Ranbp10, Cdkn2c, Gmps,
Dlk1, Fbf1, Nup37, Plaat3, Zfp750, Lcp1, Apoc2, Clcn5, Zfp423, Eps15l1, Dbnl, Vps72, Saa1, Hsdl1, Rbms3, C1ORF192, Fbrs, Otol1, Pcdh17, Grb10, Fdps, Capza1, Dad1, Sptlc1, Trim24,
Mcee, Adamts16, S100b, Eef1a2, Gpc1, Dhrs7, Zmpste24, Ilkap, Kif26b, Ngb, Klhl1, Pglyrp2, Jkamp, C17ORF49, Blcap, Hap1, Nucb1, Guca1b, Ostc, Fetub, Fgl2, Apoe, Sack1h, Rbm19, Zdhhc20
